Organism: Homo sapiens
Source: ChEA3 tissue library, muscle
Content: genes co-expressed with the factor in samples of this tissue

Co-expressed genes (300):
TCF15, KANK3, ZNF865, COX6A2, TBX1, ZNF784, MFNG, ARX, ATP5F1D, GPIHBP1, CLEC14A, MACROD1, CTDNEP1, TMEM143, ECH1, LBX1, ESAM, PPP1R1A, CACNG6, SCN1B, DMTN, FXYD1, CPTP, SH2B2, DVL1,
GAMT, QDPR, SH2D3C, FAM50B, SYPL2, ASB10, USF2, ACADS, RSAD1, HSPA12B, PROB1, LRRC14B, CBFA2T3, CRAT, MAP2K7, AVPR2, LDHD, ENDOG, SIRT3, DYNLL2, MAOB, TMEM52, SEMA6C, HOXC9, LRRC20,
ACADVL, DYRK1B, ARHGEF15, HADH, STBD1, MAMSTR, TLE2, GIMAP1, CA4, ACHE, CMBL, KBTBD13, SMDT1, FHOD1, D2HGDH, CBX7, CLYBL, CD300LG, FOXO4, RGMA, MAF1, GOT2, PLPP7, GIMAP7, ADSS1,
DEXI, DBNDD2, CNKSR1, MDH2, PPM1J, CACNG1, FASTK, S100A1, IMPA2, SCN4B, C6orf136, GPT, CHCHD10, MESP1, FHL3, PTP4A3, CHRNA10, MAP3K10, COX4I2, MRPS24, EEF1A2, PHYH, DENND4B, SLC2A4RG, NOL3,
DUSP26, ZNF853, ZNF358, DNAJB6, PRSS56, FBRSL1, KLHL38, HSPB6, SPSB3, UBAC1, ZNF524, WDR62, MRPL38, MYPOP, RTN2, TRIM7, NEURL1, KCNA7, SDR39U1, GTPBP6, COQ9, SLC25A11, TMOD4, ASB16, SLC24A3,
NDUFS2, HOXC10, NUDT8, RILP, COX5A, PDE4A, UCKL1, GIMAP6, BAG1, LMO1, HEXD, ASB12, CDNF, NKAIN1, SAMM50, TRIM50, FITM1, ALKBH7, ALDH5A1, UBE2B, MEF2D, MYOZ3, SBK1, USP2, TM6SF1,
NLRX1, PERM1, ANKRD23, NFATC1, STAC3, DHPS, NPEPL1, CARNS1, TMEM273, EN1, TBC1D17, MAP6D1, ORAI1, VPS4A, RASD2, RNF10, NDUFV1, RXRA, TLE1, PDK2, ILRUN, ZNF579, TEF, ZNF672, ST3GAL3,
TNNC2, RASA4, DECR2, ANK1, EMC6, NDUFB10, ESRRA, PRKACA, TMEM38A, PTGES3L, CUEDC1, CARM1, TCAP, ARAF, CCL14, HIF1AN, REPIN1, MVB12B, PLAAT1, SPATA2, IDH2, TCEA3, PEX5, OSBPL1A, C19orf47,
FBP2, PGP, RPL3L, COQ10A, RASA4B, KCNJ12, FAM89B, IPO13, SHISA4, MRPL34, ECSIT, ALDH4A1, MTARC2, MYLK2, NATD1, UBALD2, MN1, ATG4D, STK25, TMEM201, ACO2, ATPAF1, ACOT2, SEMA4D, CYC1,
TLE5, TSPAN7, JSRP1, EIF4E3, AC255361.1, PPP3CB, MYADML2, TAFAZZIN, SLC29A2, RP11-64B16.2, HIGD1B, ZNRF1, GMPR, FAM78B, PGAM2, CAMK2B, PWWP2B, LSM10, PNPLA2, NGRN, DUSP29, TNNI2, CS, HJV, RAMP2,
NDUFS3, TMEM11, CKM, PPTC7, ANKRD9, MOB2, HADHB, MIB2, BCKDHA, NMNAT3, PANK4, ACADM, RPP25L, C22orf39, UBE2D4, AIMP2, TRIP10, CACNB1, MBP, SDHA, PIP4K2B, COQ3, CCDC69, TADA2B, CLUH,
RASIP1, TECR, TRIM54, PRICKLE3, GPT2, GRK2, SLC25A42, CRYAB, FAM220A, MB, SYNPO, MECR, CIMAP1D, SNAI3, PACSIN3, EFCC1, ECHS1, SRRD, RNF157, TOB1, UQCRFS1, SGCA, AURKAIP1, NIPSNAP3B, C11orf71

Transcription factor: SOX18 (SRY-box transcription factor 18)
